microRNA set: GO0006383 transcription from rna polymerase iii promoter
Species: Homo sapiens
Database: miEAA, miRWalk GO mature

microRNAs (62):
hsa-miR-598-3p, hsa-miR-30d-5p, hsa-let-7c-5p, hsa-miR-1296-5p, hsa-miR-122-5p, hsa-miR-941, hsa-miR-10a-5p, hsa-miR-423-3p, hsa-miR-877-5p, hsa-miR-155-5p, hsa-miR-192-5p, hsa-miR-93-5p, hsa-miR-324-3p, hsa-miR-16-5p, hsa-miR-1-3p, hsa-miR-484, hsa-miR-378a-5p, hsa-miR-98-5p, hsa-miR-186-5p, hsa-miR-26b-5p, hsa-miR-149-5p, hsa-miR-877-3p, hsa-let-7a-5p, hsa-miR-1301-3p, hsa-miR-7-5p,
hsa-miR-92a-3p, hsa-miR-128-3p, hsa-miR-339-5p, hsa-miR-652-3p, hsa-miR-15b-5p, hsa-miR-374a-3p, hsa-miR-615-3p, hsa-miR-760, hsa-miR-103a-3p, hsa-miR-331-3p, hsa-miR-320a-3p, hsa-miR-17-3p, hsa-miR-21-5p, hsa-miR-455-3p, hsa-miR-30b-5p, hsa-miR-375-3p, hsa-miR-320b, hsa-miR-124-3p, hsa-miR-9-5p, hsa-miR-215-5p, hsa-let-7b-5p, hsa-miR-30a-5p, hsa-miR-34a-5p, hsa-miR-423-5p, hsa-miR-101-3p,
hsa-miR-30c-5p, hsa-miR-1260b, hsa-miR-99a-3p, hsa-miR-744-5p, hsa-miR-324-5p, hsa-miR-24-3p, hsa-miR-222-3p, hsa-miR-769-3p, hsa-miR-320c, hsa-let-7e-5p, hsa-miR-935, hsa-miR-146a-5p
